Compound: Kinome_2305
Species: Homo sapiens
Database: DSigDB
Evidence: kinase inhibitor profiling, Roche panel

Targets (5):
- MAP4K4 (mitogen-activated protein kinase kinase kinase kinase 4): Ki 10.0 nM
- HIPK4 (homeodomain interacting protein kinase 4): Ki 7.94328 nM
- AURKB (aurora kinase B): Ki 12.5893 nM
- CLK4 (CDC like kinase 4): Ki 5.01187 nM
- HIPK2 (homeodomain interacting protein kinase 2): Ki 6.30957 nM
